PMC7889611-41467 2021 21346 MOESM7 ESM.xlsx-Immature TEC-1-Supplementary Data 3 Marker Genes For Immature TECs TEC
Homo sapiens, Enrichr library Rummagene kinases

Study: PMC7889611
Set type: gene sets mined from supplementary tables of open-access papers
Resource: https://rummagene.com/

Genes (200):
ACTA2, ACTB, ACTG1, AKAP12, ANK2, ANKRD22, ANXA1, ANXA2, ANXA2P2, ATF3, ATOX1, B2M, BIRC3, BRD2, BTG2, CALM2, CALML3, CALR, CCDC28B, CCL19, CCL2, CCL25, CCL5, CCN1, CCND1,
CD47, CD63, CD74, CD99, CDH13, CDKN1A, CFL1, CKS2, COL1A1, COL1A2, COL3A1, COL6A2, CRABP2, CSRNP1, CSRP2, CXCL14, CXXC5, DEPP1, DNAJA1, DNAJB1, DYNLL1, EGR1, EGR2, EIF1AX, EIF1AY,
EIF4A1, EIF4A3, EMP3, ENO1, EPSTI1, FABP5, FABP5P3, FAM53C, FKBP1A, FKBP1C, FOS, FOSB, FSCN1, FTH1, FUS, GADD45B, GAPDH, GBP1, GBP2, GBP3, GPC3, H3-3A, H3-5, HBA1, HBA2,
HBE1, HCFC1R1, HLA-DQA1, HLA-DQA2, HLA-DQB1, HLA-DQB2, HLA-DRA, HNRNPA0, HSP90AA1, HSP90AA4P, HSPA8, HSPB8, ICAM1, ID2, IER2, IFI27, IFI27L1, IFI27L2, IFI44L, IFIT3, IGF2, IGFBP6, IRF1, ISG15, JUN,
JUNB, KLF10, KREMEN2, KRT13, KRT17, KRT8, LAPTM4A, LDHA, LGALS1, LMNA, LRRC17, MAFF, MARCKSL1, MCL1, MDK, MEST, MIDN, MORF4L1, MYADM, MYL6, NAMPT, NFKB2, NFKBIA, NFKBID, NFKBIZ,
NPFFR2, NR4A1, NUCLEOLIN, PABPC1, PABPC3, PCLAF, PDLIM7, PEG10, PFN1, PGAM1, PGAM4, PKM, PLK2, PLTP, PMAIP1, PPIA, PPP1R15A, PRSS16, PSMB11, PSMB5, PSMB9, PSME2, PTMA, PTN, RAB42,
RAN, RCAN1, RGS16, RPL13A, RPL31, RPL4, RPS15A, RPS17, RPS4X, S100A14, SERPINH1, SERTAD1, SFN, SHISA2, SNRPE, SOCS1, SOCS3, SPARC, SRSF2, STAT1, STMN1, SYNGR2, TAGLN2, TAP1, TBATA,
TCF7, THBS1, THY1, TK1, TMC8, TMSB10, TMSB4X, TPI1, TRIB1, TRIM47, TSC22D1, TUBA1A, TUBA1B, TUBA1C, TUBB, TUBB4B, TXN, TYMP, UBB, UQCRQ, VIM, VMP1, ZC3H12A, ZFP36, ZFP36L1
